Gene list: PMC1551980__F4
Species: Homo sapiens
Database: Harmonizome dataset PFOCR Pathway Figure Associations 2023
Description: Ubiquitin Signaling in the NFKB Pathway (Pathway Figure Optical Character Recognition, )
Study: PMC1551980
Link: https://pfocr.wikipathways.org/figures/PMC1551980__F4.html
Set type: pathway

Genes (10):
- BCL10 (BCL10 immune signaling adaptor)
- IRF7 (interferon regulatory factor 7)
- MALT1 (MALT1 paracaspase)
- MYD88 (MYD88 innate immune signal transduction adaptor)
- NOD2 (nucleotide binding oligomerization domain containing 2)
- TLR7 (toll like receptor 7)
- TLR9 (toll like receptor 9)
- TRADD (TNFRSF1A associated via death domain)
- TRAF2 (TNF receptor associated factor 2)
- TRAF6 (TNF receptor associated factor 6)
